GO term: proton-transporting ATP synthase complex
Species: Schizosaccharomyces pombe
Database: Gene Ontology annotations
Description: A proton-transporting two-sector ATPase complex that catalyzes the phosphorylation of ADP to ATP during oxidative phosphorylation. The complex comprises a membrane sector (F0) that carries out proton transport and a cytoplasmic compartment sector (F1) that catalyzes ATP synthesis by a rotational mechanism; the extramembrane sector (containing 3 a and 3 b subunits) is connected via the d-subunit to the membrane sector by several smaller subunits. Within this complex, the g and e subunits and the 9-12 c subunits rotate by consecutive 120 degree angles and perform parts of ATP synthesis. This movement is driven by the hydrogen ion electrochemical potential gradient.
Identifier: GO:0045259
Synonyms: F1-F0 complex; hydrogen-translocating F-type ATPase complex; hydrogen-transporting ATP synthase complex
Parent terms: is a proton-transporting two-sector ATPase complex; is a cation channel complex; is a respiratory chain complex; is a catalytic complex
Aspect: cellular component
Evidence codes: IBA biological aspect of ancestor; IEA electronic annotation; IGI genetic interaction; ISO sequence orthology; ISS sequence or structural similarity; NAS non-traceable author statement

Genes annotated directly (17):
- atp9 (ATP synthase F0 subunit 9): part of, NAS PMID:36081786; IEA; IBA
- atp16 (F1-ATPase delta subunit atp16): part of, NAS PMID:36081786; IEA; IBA
- atp4 (F0-ATPase subunit atp4): part of, NAS PMID:36081786; ISS; IBA
- atp19 (F0-ATPase subunit K): part of, NAS PMID:36081786; ISO; IBA
- atp18 (F0-ATPase subunit J): part of, NAS PMID:36081786; IEA; ISO
- atp3 (F1-ATPase gamma subunit atp3): part of, NAS PMID:36081786; IEA; ISS
- tim11 (F0-ATPase subunit E): part of, NAS PMID:36081786; ISO
- atp14 (F1-ATPase subunit H): part of, NAS PMID:36081786; ISS
- atp8 (ATP synthase F0 subunit 8): part of, NAS PMID:36081786; IEA; IBA
- atp20 (F0-ATPase subunit G): part of, NAS PMID:36081786; ISS
- atp17 (F0-ATPase subunit F): part of, NAS PMID:36081786; ISS
- atp5 (F0-ATPase delta subunit atp5): part of, NAS PMID:36081786; ISO
- atp6 (ATP synthase F0 subunit 6): part of, NAS PMID:36081786; IEA; IBA
- atp15 (F0-ATPase epsilon subunit Atp15): part of, NAS PMID:36081786; IEA; ISO
- atp2 (F1F0 ATP synthase subunit beta): part of, NAS PMID:36081786; IGI with SGD:S000003882 PMID:6228552; IEA; IBA
- atp1 (F1F0 ATP synthase subunit alpha): part of, NAS PMID:36081786; IEA; IBA
- atp7 (F0-ATPase subunit D): part of, NAS PMID:36081786; IEA; ISS; IBA
